Organism: Mus musculus
Source: Alliance of Genome Resources curated wild-type expression
Aspect: anatomical structure

Genes expressed here (1):
- Fgfrl1 (fibroblast growth factor receptor-like 1): (TS25, RNA in situ) PMID:12813049

Structure: trunk organ
Identifier: EMAPA:37270
Parent terms: is a organ; part of trunk
